GO term: heat shock protein binding
Species: Sus scrofa
Database: Gene Ontology annotations
Description: Binding to a heat shock protein, a protein synthesized or activated in response to heat shock.
Identifier: GO:0031072
Parent terms: is a protein binding
Child terms with annotated genes: Hsp70 protein binding (39); Hsp90 protein binding (33)
Aspect: molecular function
Evidence codes: IBA biological aspect of ancestor; IEA electronic annotation

Genes annotated directly: enables, IEA (28):
- BAG2 (BAG cochaperone 2)
- LIMK1 (LIM domain kinase 1)
- LMAN2 (lectin, mannose binding 2)
- METTL23 (methyltransferase like 23)
- EEF1AKMT3 (EEF1A lysine methyltransferase 3)
- SPN (sialophorin)
- NMI (N-myc and STAT interactor)
- CAMKMT (calmodulin-lysine N-methyltransferase)
- METTL22 (methyltransferase 22, Kin17 lysine)
- GPR37 (G protein-coupled receptor 37)
- A0A287BAZ4
- METTL21A (methyltransferase 21A, HSPA lysine)
- STUB1 (STIP1 homology and U-box containing protein 1)
- ITGB2 (integrin subunit beta 2)
- A0A8W4FHE4
- DNAJA2 (DnaJ heat shock protein family (Hsp40) member A2)
- DNAJA3 (DnaJ heat shock protein family (Hsp40) member A3)
- HSF1 (heat shock transcription factor 1)
- PPID (peptidylprolyl isomerase D)
- METTL18 (methyltransferase 18, RPL3 N3(tau)-histidine)
- PDXP (pyridoxal phosphatase)
- DNAJA1 (DnaJ heat shock protein family (Hsp40) member A1)
- PACRG (parkin coregulated)
- DNAJA4 (DnaJ heat shock protein family (Hsp40) member A4)
- HTT (huntingtin)
- FKBP4 (FKBP prolyl isomerase 4)
- DNAJC7 (DnaJ heat shock protein family (Hsp40) member C7)
- METTL21C (methyltransferase 21C, AARS1 lysine)

Genes annotated directly: enables, IBA; IEA (4):
HSPA6, CDC37, HSPA8, TOMM34

Genes annotated directly: enables, IBA (10):
HSPA5, HSPA13, HSPA9, HSPA1A, HSPA1L, CDC37L1, HSPA14, DNAJC9, HSPA1B, P34934

Further genes annotated to more specific terms (51):
- SLC12A2 (solute carrier family 12 member 2)
- BAX (BCL2 associated X, apoptosis regulator)
- DNAJB12 (DnaJ heat shock protein family (Hsp40) member B12)
- RNF207 (ring finger protein 207)
- ERN1 (endoplasmic reticulum to nucleus signaling 1)
- GBP1 (guanylate binding protein 1)
- TSC2 (TSC complex subunit 2)
- TTC4 (tetratricopeptide repeat domain 4)
- PTGES3L (prostaglandin E synthase 3 like)
- TELO2 (telomere maintenance 2)
- SNCA (synuclein alpha)
- PPP5C (protein phosphatase 5 catalytic subunit)
- NPAS2 (neuronal PAS domain protein 2)
- SACS (sacsin molecular chaperone)
- FICD (FIC domain protein adenylyltransferase)
- ST13 (ST13 Hsp70 interacting protein)
- DNAJB1 (DnaJ heat shock protein family (Hsp40) member B1)
- DNAJC18 (DnaJ heat shock protein family (Hsp40) member C18)
- CD24
- NR3C1 (nuclear receptor subfamily 3 group C member 1)
- KSR1 (kinase suppressor of ras 1)
- UNC45B (unc-45 myosin chaperone B)
- DNLZ (DNL-type zinc finger)
- CHORDC1 (cysteine and histidine rich domain containing 1)
- DNAJB3 (DnaJ heat shock protein family (Hsp40) member B3)
- BAG6 (BAG cochaperone 6)
- CDK1 (cyclin dependent kinase 1)
- DNAJB14 (DnaJ heat shock protein family (Hsp40) member B14)
- DRC9 (dynein regulatory complex subunit 9)
- AHR (aryl hydrocarbon receptor)
- DNAJC2 (DnaJ heat shock protein family (Hsp40) member C2)
- HIF1A (hypoxia inducible factor 1 subunit alpha)
- PPEF2 (protein phosphatase with EF-hand domain 2)
- STIP1 (stress induced phosphoprotein 1)
- A0A286ZLW1
- PGLYRP1 (peptidoglycan recognition protein 1)
- UNC45A (unc-45 myosin chaperone A)
- AHSA1 (activator of HSP90 ATPase activity 1)
- CYP2E1 (cytochrome P450 family 2 subfamily E member 1)
- TSC1 (TSC complex subunit 1)
- DNAJB6 (DnaJ heat shock protein family (Hsp40) member B6)
- NUP62 (nucleoporin 62)
- FKBP6 (FKBP prolyl isomerase family member 6 (inactive))
- DNAJB2 (DnaJ heat shock protein family (Hsp40) member B2)
- KPNB1 (karyopherin subunit beta 1)
- HDAC6 (histone deacetylase 6)
- DNAJB8 (DnaJ heat shock protein family (Hsp40) member B8)
- PTGES3 (prostaglandin E synthase 3)
- HIKESHI (heat shock protein nuclear import factor hikeshi)
- USP19 (ubiquitin specific peptidase 19)
- MVD (mevalonate diphosphate decarboxylase)
